spermatogenic failure 55
Homo sapiens, GenCC gene-disease validity submissions

Identifier: MONDO:0030307

Genes (1):
- SPAG17 (sperm associated antigen 17): limited (unknown, Labcorp Genetics (formerly Invitae)) PMID:25877373 PMID:28384719; limited (autosomal recessive, PanelApp Australia) PMID:28548327
